# ventral acute muscle 2

Organism: Drosophila melanogaster
Source: FlyBase phenotype annotations (phenotypic class, or the anatomical structure affected)

Second-most dorsal of the ventral acute muscles. A muscle referred to as ventral acute muscle 2 is found in each of segments A1 to A7 (Bate, 1993). This muscle is attached to the posterior intrasegmental apodeme (ina2) of its segment (Campos-Ortega and Hartenstein, 1997).

Genes whose perturbation gives this phenotype (5):
- bsd (back seat driver): bsd<sj348> (embryonic stage) PMID:33993253
- kon (kon-tiki): kon<sj525> (embryonic stage) PMID:33993253
- ptc (patched): ptc<sj461> (embryonic stage) PMID:33993253; ptc<sj287> (embryonic stage) PMID:33993253
- salm (spalt major): salm<sj340> (embryonic stage) PMID:33993253
- ths (thisbe): ths<sj237> (embryonic stage) PMID:33993253

Further genes annotated to more specific terms (14):
- csw (corkscrew)
- dos (daughter of sevenless)
- Dr (Drop)
- Egfr (Epidermal growth factor receptor)
- ksr (kinase suppressor of ras)
- numb (numb)
- pnt (pointed)
- Raf (Raf oncogene)
- Ras85D (Ras oncogene at 85D)
- rho (rhomboid)
- slou (slouch)
- spi (spitz)
- vn (vein)
- zip (zipper)

Identifier: FBbt:00059142
Synonyms: abdominal ventral acute muscle 2; muscle 27; muscle 27 - ventro-lateral external oblique; VA2; VA2 muscle; ventral superficial 3
Parent terms: is a A1-7 ventral acute muscle
Child terms with annotated genes: abdominal 1 ventral acute muscle 2 (2); abdominal 2 ventral acute muscle 2 (4); abdominal 3 ventral acute muscle 2 (4); abdominal 4 ventral acute muscle 2 (4); abdominal 5 ventral acute muscle 2 (4); abdominal 6 ventral acute muscle 2 (4); abdominal 7 ventral acute muscle 2 (4); muscle cell of ventral acute muscle 2 (14)
